NAE1 (Homo sapiens): relations recorded in curated interaction databases

NAE1 interacts with ALG8 (IntAct/BioGRID) [PMID 21988832]; ANKRD39 (BioGRID) [PMID 33961781]; APEX1 (BioGRID) [PMID 22863883]; APP (BIND/IntAct/BioGRID/HPRD) [PMID 8626687, 32814053]; ATIC (BioGRID) [PMID 22863883]; BAP1 (BioGRID) [PMID 35446349]; BRD4 (BioGRID) [PMID 32416067]; CAMK1D (BioGRID) [PMID 22863883]; CAPN2 (BioGRID) [PMID 22863883]; CAPZA1 (BioGRID) [PMID 35831314]; CSDE1 (BioGRID) [PMID 35831314]; DCAF6 (BioGRID) [PMID 36688959]; DCPS (BioGRID) [PMID 22863883]; DDX5 (BioGRID) [PMID 35831314]; DIAPH1 (BioGRID) [PMID 35831314]; DNAJC7 (BioGRID) [PMID 33957083]; EGLN3 (BioGRID) [PMID 26972000]; EXOC6 (BioGRID) [PMID 26344197]; FBXO11 (IntAct) [PMID 17098746]; FBXO32 (BioGRID) [PMID 33462405]; GARS1 (BioGRID) [PMID 27348078]; GTF2I (BioGRID) [PMID 35831314]; HERC5 (BioGRID) [PMID 35671810]; HEXB (IntAct) [PMID 32814053]; HSPA1A (BioGRID) [PMID 32687490].
NAE1 interacts with HSPA1B (BioGRID) [PMID 32687490]; HSPA7 (BioGRID) [PMID 32687490]; LIG1 (BioGRID) [PMID 35831314]; LIPA (BioGRID) [PMID 35831314]; LMNB1 (BioGRID) [PMID 35831314]; LMNB2 (BioGRID) [PMID 35831314]; LRRK2 (IntAct) [PMID 31046837]; LRTM1 (BioGRID) [PMID 33961781]; MCM5 (BioGRID) [PMID 35831314]; MCTS1 (BioGRID) [PMID 22863883]; MSN (BioGRID) [PMID 22863883]; NAA15 (BioGRID) [PMID 35831314]; NEDD8 (IntAct/BioGRID/HPRD) [PMID 14690597, 16503656, 16620772, 17098746, 17220875, 18264111 and 3 more]; NSFL1C (BioGRID) [PMID 22863883]; NTNG1 (BioGRID) [PMID 33961781]; NTRK1 (BioGRID) [PMID 25921289]; NUCB2 (BioGRID) [PMID 22863883]; NUDCD3 (BioGRID) [PMID 26344197]; OGT (BioGRID) [PMID 32994395]; PAFAH1B2 (BioGRID) [PMID 22863883]; PAPSS1 (BioGRID) [PMID 22863883]; PCYT2 (BioGRID) [PMID 22863883]; PDIA4 (BioGRID) [PMID 22863883]; PFN2 (BioGRID) [PMID 35831314]; PINK1 (BioGRID) [PMID 22388932].
NAE1 interacts with PLEKHA4 (BioGRID) [PMID 31091453]; PLOD1 (BioGRID) [PMID 26344197]; PLPBP (BioGRID) [PMID 22863883]; PPP1R2 (BioGRID) [PMID 22863883]; PRKN (BioGRID) [PMID 35256949, 35509820]; PRNP (IntAct/BioGRID) [PMID 29791485]; RAP1GDS1 (BioGRID) [PMID 22863883]; RECQL4 (BioGRID) [PMID 29229926]; RIPPLY1 (BioGRID) [PMID 33961781]; RNF144A (BioGRID) [PMID 33961781]; RPS12 (BioGRID) [PMID 35831314]; RPS6KB1 (BioGRID) [PMID 35831314]; SAR1B (BioGRID) [PMID 35271311]; SERBP1 (BioGRID) [PMID 33961781]; SQSTM1 (BioGRID) [PMID 34079125]; SREBF2 (IntAct/BioGRID) [PMID 21988832]; TAF1 (BIND) [PMID 12808131]; TATDN1 (BioGRID) [PMID 22863883]; TGOLN2 (BioGRID) [PMID 35696571]; TGS1 (BioGRID) [PMID 33961781]; TMEM183A (BioGRID) [PMID 33961781]; TP53 (IntAct) [PMID 17098746]; TP53BP2 (BIND/BioGRID/HPRD) [PMID 12694406]; TRIM67 (BioGRID) [PMID 36215168]; TRIP12 (BioGRID) [PMID 18627766].
NAE1 interacts with TUFM (BioGRID) [PMID 22863883]; TXNRD1 (BioGRID) [PMID 22863883]; UBA3 (BIND/IntAct/BioGRID/HPRD) [PMID 9694792, 10207026, 10722740, 12646924, 12740388, 14690597 and 11 more]; UBA5 (BioGRID) [PMID 26344197]; UBE2F (BioGRID) [PMID 19250909]; UBE2M (IntAct/BioGRID) [PMID 17098746, 17220875, 17353931, 18652489, 19250909, 28514442 and 4 more]; UBQLN4 (IntAct/BioGRID/HPRD) [PMID 16169070]; UIMC1 (IntAct/BioGRID) [PMID 19615732]; USP7 (BioGRID) [PMID 35831314]; WIF1 (BioGRID) [PMID 33961781]; XPO1 (BioGRID) [PMID 22863883]; XRCC6 (BioGRID) [PMID 26344197]; ZBTB44 (IntAct/BioGRID) [PMID 26186194, 28514442]; ZNF684 (BioGRID) [PMID 33961781]; ZRANB1 (BioGRID) [PMID 35944360].
NAE1 is in a complex with UBA3 (IntAct/CORUM) [PMID 12646924, 14681455, 17220875, 19352404].